Organism: Xenopus tropicalis
Source: Gene Ontology annotations
Aspect: biological process
Evidence codes: IBA biological aspect of ancestor; IEA electronic annotation

Genes annotated directly (6):
- npc1l1 (NPC1 like 1): acts upstream of or within, IEA
- cetp (cholesteryl ester transfer protein): acts upstream of or within, IEA
- stard3 (StAR related lipid transfer domain containing 3): involved in, IBA
- npc1: acts upstream of or within, IEA
- apob (apolipoprotein B): involved in, IBA
- stard3nl (STARD3 N-terminal like): involved in, IBA

Further genes annotated to more specific terms (21):
- abcg1 (ATP binding cassette subfamily G member 1)
- abcg4 (ATP binding cassette subfamily G member 4)
- abcg5 (ATP binding cassette subfamily G member 5)
- abcg8 (ATP binding cassette subfamily G member 8)
- apoa1 (apolipoprotein A-I)
- apoa4 (apolipoprotein A4)
- apoa5 (apolipoprotein A5)
- apoe (apolipoprotein E)
- apom (apolipoprotein M)
- ldlr (low density lipoprotein receptor)
- LOC101730739 (sterol O-acyltransferase 2)
- LOC101733674 (stAR-related lipid transfer protein 4-like)
- npc2 (Niemann-Pick disease, type C2)
- relch (RAB11 binding and LisH)
- scarb1 (scavenger receptor class B member 1)
- soat1 (sterol O-acyltransferase 1)
- soat2 (sterol O-acyltransferase 2)
- star (steroidogenic acute regulatory protein)
- stard4 (StAR related lipid transfer domain containing 4)
- stard5 (StAR related lipid transfer domain containing 5)
- tmem221 (transmembrane protein 221)

GO term: cholesterol transport
The directed movement of cholesterol, cholest-5-en-3-beta-ol, into, out of or within a cell, or between cells, by means of some agent such as a transporter or pore.
Identifier: GO:0030301
Parent terms: is a sterol transport
Child terms with annotated genes: cholesterol transport involved in cholesterol storage (2); intracellular cholesterol transport (7); cholesterol efflux (14); reverse cholesterol transport (1); cholesterol import (4)
